Transcription factor: FOXB2 (forkhead box B2)
Species: Homo sapiens
Database: ChEA3 tissue library, upper GI
Content: genes co-expressed with the factor in samples of this tissue

Co-expressed genes (300):
CTD-2651C21.3, HMGN2P4, TYRP1, RP1-121G13.3, NHLRC1, NTM, MAPK6P2, SEL1L2, AC016909.2, AC005722.4, ASS1P2, RP5-1065J22.2, GOT1L1, RPL7P53, VN2R3P, FCF1P6, RPL7AP26, HMGN2, MYL12AP1, FOXL2, RPS15AP3, MEIOB, PLSCR2, BTF3P8, SMIM10,
ZNF692, PTPRH, RP11-486G15.1, ENPP7P11, RP11-331G2.6, NT5DC4, IFT74, HAPLN1, NPR2, ARHGAP19-SLIT1, RP11-9D8.1, UTS2B, CAMK2A, H2BC16P, MPHOSPH9, RP11-287D1.3, AC073657.1, RP11-33O4.2, DCAF13P3, ZNF701, UBASH3A, LDHAP2, AGTR2, ANKRD36C, RPSAP28,
CCNA2, RLIMP1, KRTAP5-11, ZNF717, CCR9, SLC22A13, RP11-80I15.1, PHF12, UNC45B, PNKP, PHB1P5, FOXN4, DAPP1, KLF2P4, MEAF6, GRAP, USP51, GOLGA8J, LPXN, GUCY1B2, ZNF75BP, RP11-343C2.10, USP48, SPIN4, RPL12P9,
PRRX1, TMEM97P1, SRRM3, HAUS6P3, AL022578.1, SNX18P14, ASCL4, RSL24D1P1, HMGB3P31, AC013439.4, ZRSR2P1, RP11-473P24.2, RP11-460N20.4, AL772307.1, DDX11L2, RP11-428P16.2, ETDB, SLC35B4, STPG2, RP11-452D2.1, XPO6P1, AGGF1P3, DDX43P1, SPATS1, KLRC4,
FHP1, AGPAT3, KIF14, RP3-509L4.3, AC007041.2, CNTF, AL513122.1, RPL7P46, HOXA13, CLDN20, DEPDC1B, RPL12P19, CTD-2651B20.5, ACTG1P12, CRIPTO3, NPM1P6, PCDHGC4, TNPO1P2, ZNF418, IL7, FBXO38, CXorf38, ANO7, FBXL8, TP53TG3C,
MZT1, LIMCH1, UGT1A8, PTGER2, MID1, MTUS1, CTNS, PTGS2, BRD7P5, CTA-313A17.3, GOLGA6L22, ERLEC1P1, GLI4, TPO, RP11-73M18.11, EXOSC3P1, AC005943.2, CCDC9, NLRP10, RPS20P33, TSPAN4, TEKT4P2, CTD-2501B8.1, LY6G6E, CCT6A3P,
RP11-478C6.1, RP11-208G20.3, XRCC4, CTC-398G3.6, RP11-569G9.7, TCP11L1, IGIP, ZFHX3, CHAD, SCN8A, LGALS1, STUM, MS4A5, SLC7A10, REPS2, GP1BA, RAB28P5, ANAPC11, TMT1A, SPIDR, OMP, SGO2, EXOC7, STK38, WIPI1,
RP11-341N2.5, FAM178B, RPL35AP33, ZSWIM9, NUCLEOLINP1, FEZF2, MAN2B2, CCNH, AC016577.1, ABCC3, MTND2P26, PLAAT2, RAB4B-EGLN2, ARHGAP42, SERPINB9, CHRNG, GAS2, CENPP, PHF6, RSPH3, RCC2P6, RP11-436H11.1, H2AZ2, TNPO1P3, ELK4,
SLC26A2, VPS37A, CYP3A43, C20orf144, UQCC5, COL6A5, TMEM191C, NRIP2, DPT, RPL3P5, CENPA, SLC34A3, CTC-507E2.2, RP11-1281K21.10, RP11-49K24.9, AP000347.2, EML2, TNNI3, SNX18P24, TREX1, PCARE, SCART1, FAR2, DUOX2, TGM5,
RP11-662B19.1, MS4A12, IKBKGP1, SPC25, DCAF6, NRSN1, FER1L4, RSPO4, RP11-368J22.2, PLA2G4A, TDRP, RUMY3, DADB-127H9.10, RP11-613M10.8, RP11-1212A22.1, TNRC18P1, B3GALT4, ANKRD30BL, RGPD8, COL13A1, RPS27P16, SKA3, ESPNP, DSTNP2, THEMIS,
RNF138P1, RP11-613E4.4, ZNF256, PCDHGA9, ZNF507, AGK, B4GALNT3, SAPCD2P3, EGR3, LASP1NB, HINT2P1, PIMREG, RP11-458D21.5, RP11-20I23.1, RSPH6A, KIAA0586, TMX2, FAR2P4, RP11-8J23.1, AC069368.3, IL1R1, LORICRIN, GPT, UBTF, UTY,
RP11-400G3.5, KNOP1P2, RNF34, RAB8A, QPCT, PPT2, FUNDC2, MICAL1, RAMACL, SGCA, MAPK9, INKA2, CKS1B, KLHDC4, CEP43, ATP2A3, RDM1, RP11-172C16.4, FAM111A, FCGBP, IP6K3, SHISA6, RP4-800G7.3, RP4-809F4.1, GS1-165B14.2
